GOBP_PROTEIN_REPAIR
Homo sapiens, MSigDB 2026.2.Hs, GO biological process

protein repair

Exact source: GO:0030091

Members (8):
FN3K FN3KRP MSRA MSRB1 MSRB2 MSRB3 PARK7 PCMT1
